CXC Chemokine Receptor Signaling
Homo sapiens, Enrichr library Elsevier Pathway Collection

Set type: genes taking part in a curated pathway
Resource: http://www.transgene.ru/disease-pathways/

Genes (75):
- ACKR3 (atypical chemokine receptor 3)
- AKT1 (AKT serine/threonine kinase 1)
- BCAR1 (BCAR1 scaffold protein, Cas family member)
- CDC42 (cell division cycle 42)
- CREB1 (cAMP responsive element binding protein 1)
- CRK (CRK proto-oncogene, adaptor protein)
- CXCL1 (C-X-C motif chemokine ligand 1)
- CXCL10 (C-X-C motif chemokine ligand 10)
- CXCL11 (C-X-C motif chemokine ligand 11)
- CXCL12 (C-X-C motif chemokine ligand 12)
- CXCL13 (C-X-C motif chemokine ligand 13)
- CXCL16 (C-X-C motif chemokine ligand 16)
- CXCL2 (C-X-C motif chemokine ligand 2)
- CXCL3 (C-X-C motif chemokine ligand 3)
- CXCL5 (C-X-C motif chemokine ligand 5)
- CXCL6 (C-X-C motif chemokine ligand 6)
- CXCL8 (C-X-C motif chemokine ligand 8)
- CXCL9 (C-X-C motif chemokine ligand 9)
- CXCR1 (C-X-C motif chemokine receptor 1)
- CXCR2 (C-X-C motif chemokine receptor 2)
- CXCR3 (C-X-C motif chemokine receptor 3)
- CXCR4 (C-X-C motif chemokine receptor 4)
- CXCR5 (C-X-C motif chemokine receptor 5)
- CXCR6 (C-X-C motif chemokine receptor 6)
- EGR1 (early growth response 1)
- FOXO3 (forkhead box O3)
- GNAI1 (G protein subunit alpha i1)
- GNAI2 (G protein subunit alpha i2)
- GRB2 (growth factor receptor bound protein 2)
- ITK (IL2 inducible T cell kinase)
- ITPR1 (inositol 1,4,5-trisphosphate receptor type 1)
- JAK1 (Janus kinase 1)
- JAK2 (Janus kinase 2)
- JAK3 (Janus kinase 3)
- LIMK1 (LIM domain kinase 1)
- LIMK2 (LIM domain kinase 2)
- MAP2K1 (mitogen-activated protein kinase kinase 1)
- MAP2K2 (mitogen-activated protein kinase kinase 2)
- MAP3K14 (mitogen-activated protein kinase kinase kinase 14)
- MAP3K8 (mitogen-activated protein kinase kinase kinase 8)
- MAPK1 (mitogen-activated protein kinase 1)
- MAPK3 (mitogen-activated protein kinase 3)
- NCF1 (neutrophil cytosolic factor 1)
- NFKBIA (NFKB inhibitor alpha)
- PAK1 (p21 (RAC1) activated kinase 1)
- PARD3 (par-3 family cell polarity regulator)
- PDPK1 (3-phosphoinositide dependent protein kinase 1)
- PLCB1 (phospholipase C beta 1)
- PPBP (pro-platelet basic protein)
- PREX1 (phosphatidylinositol-3,4,5-trisphosphate dependent Rac exchange factor 1)
- PRKCB (protein kinase C beta)
- PRKCD (protein kinase C delta)
- PRKCZ (protein kinase C zeta)
- PTK2 (protein tyrosine kinase 2)
- PTK2B (protein tyrosine kinase 2 beta)
- PXN (paxillin)
- RAC1 (Rac family small GTPase 1)
- RAF1 (Raf-1 proto-oncogene, serine/threonine kinase)
- RAP1A (RAP1A, member of RAS oncogene family)
- RASGRP2 (RAS guanyl releasing protein 2)
- RHOA (ras homolog family member A)
- ROCK1 (Rho associated coiled-coil containing protein kinase 1)
- ROCK2 (Rho associated coiled-coil containing protein kinase 2)
- SHC1 (SHC adaptor protein 1)
- SOS1 (SOS Ras/Rac guanine nucleotide exchange factor 1)
- SRC (SRC proto-oncogene, non-receptor tyrosine kinase)
- STAT1 (signal transducer and activator of transcription 1)
- STAT3 (signal transducer and activator of transcription 3)
- STAT5A (signal transducer and activator of transcription 5A)
- STAT5B (signal transducer and activator of transcription 5B)
- TIAM1 (TIAM Rac1 associated GEF 1)
- VAV1 (vav guanine nucleotide exchange factor 1)
- VAV2 (vav guanine nucleotide exchange factor 2)
- VAV3 (vav guanine nucleotide exchange factor 3)
- WAS (WASP actin nucleation promoting factor)
